negative regulation of Wnt signaling pathway (GO:0030178)
Danio rerio, FishEnrichr library GO Biological Process 2018

Set type: genes annotated to a Gene Ontology biological process

Genes (51):
- amer1 (APC membrane recruitment protein 1)
- amer2 (APC membrane recruitment protein 2)
- ankrd6a (ankyrin repeat domain 6a)
- ankrd6b (ankyrin repeat domain 6b)
- apc (APC regulator of WNT signaling pathway)
- apc2 (APC regulator of WNT signaling pathway 2)
- axin1 (axin 1)
- cby1 (chibby 1, beta catenin antagonist)
- ccdc136b (coiled-coil domain containing 136b)
- ccn6 (cellular communication network factor 6)
- ccr7 (C-C motif chemokine receptor 7)
- chico (chico)
- dab2 (DAB adaptor protein 2)
- dkk1a (dickkopf WNT signaling pathway inhibitor 1a)
- dkk1b (dickkopf WNT signaling pathway inhibitor 1b)
- dkk2 (dickkopf WNT signaling pathway inhibitor 2)
- dkk3a (dickkopf WNT signaling pathway inhibitor 3a)
- dkk3b (dickkopf WNT signaling pathway inhibitor 3b)
- frmd8 (FERM domain containing 8)
- frzb (frizzled related protein)
- jupa (junction plakoglobin a)
- kctd15a (potassium channel tetramerization domain containing 15a)
- kctd15b (potassium channel tetramerization domain containing 15b)
- LOC101884738 (secreted frizzled-related protein 5)
- mylipa (myosin regulatory light chain interacting protein a)
- mylipb (myosin regulatory light chain interacting protein b)
- notum1a (notum, palmitoleoyl-protein carboxylesterase a)
- notum1b (notum, palmitoleoyl-protein carboxylesterase b)
- notum2 (notum pectinacetylesterase 2)
- nphp4 (nephronophthisis 4)
- nxn (nucleoredoxin)
- prr7 (proline rich 7 (synaptic))
- ptk7a (protein tyrosine kinase 7a)
- rack1 (receptor for activated C kinase 1)
- rnf213b (ring finger protein 213b)
- rspo3 (R-spondin 3)
- sfrp1a (secreted frizzled-related protein 1a)
- sfrp1b (secreted frizzled-related protein 1b)
- sfrp2 (secreted frizzled-related protein 2)
- sfrp5 (secreted frizzled-related protein 5)
- szl (sizzled)
- tle2b (TLE family member 2, transcriptional corepressor b)
- tle2c (TLE family member 2, transcriptional corepressor c)
- tmem88b (transmembrane protein 88 b)
- tollip (toll interacting protein)
- trabd2a (TraB domain containing 2A)
- trabd2b (TraB domain containing 2B)
- tsc2 (TSC complex subunit 2)
- wnt11 (wingless-type MMTV integration site family, member 11)
- wnt8a (wingless-type MMTV integration site family, member 8a)
- znrf3 (zinc and ring finger 3)
